Relations of Homo sapiens ADAT3 in curated interaction databases, through Pathway Commons

ADAT3 interacts with ABLIM1 (BioGRID) [PMID 33961781]; ADAT2 (IntAct/BioGRID) [PMID 26186194, 28514442, 33961781]; ANKRD44 (BioGRID) [PMID 33961781]; ARMC12 (BioGRID) [PMID 33961781]; BYSL (BioGRID) [PMID 33961781]; CDA (IntAct/BioGRID) [PMID 32296183]; DDX39A (BioGRID) [PMID 32393512]; FBLIM1 (IntAct/BioGRID) [PMID 32296183]; HMGN1 (BioGRID) [PMID 33961781]; HSPA9 (BioGRID) [PMID 33961781]; KAT2A (BioGRID) [PMID 20946988]; MED29 (BioGRID) [PMID 33961781]; POTEI (BioGRID) [PMID 33961781]; SAP30 (BioGRID) [PMID 33961781]; SELENOO (BioGRID) [PMID 33961781]; SORBS3 (IntAct/BioGRID) [PMID 32296183]; TBC1D24 (BioGRID) [PMID 33961781]; THRB (IntAct/BioGRID) [PMID 21988832]; TLDC2 (BioGRID) [PMID 33961781]; TOM1 (BioGRID) [PMID 33961781]; TRIP13 (IntAct/BioGRID) [PMID 28514442, 33961781]; TRIP6 (BioGRID) [PMID 33961781]; USP47 (BioGRID) [PMID 33961781].